Organism: Homo sapiens
Source: Probes & Drugs

Targets (8):
- CSNK2A3 (casein kinase 2 alpha 3): biochemical pActivity 5.82
- PIM3 (Pim-3 proto-oncogene, serine/threonine kinase): biochemical pActivity 6.46
- CSNK2A1 (casein kinase 2 alpha 1): biochemical pActivity 5.82
- CSNK2A2 (casein kinase 2 alpha 2): biochemical pActivity 5.82
- CDC7 (cell division cycle 7): biochemical pActivity 5.7
- PIM2 (Pim-2 proto-oncogene, serine/threonine kinase): biochemical pActivity 5.53
- CSNK2B (casein kinase 2 beta): biochemical pActivity 5.82
- PIM1 (Pim-1 proto-oncogene, serine/threonine kinase): biochemical pActivity 6.28

Compound: PD119226
